# abnormal laryngeal cartilage morphology

Organism: Mus musculus
Source: Mouse Genome Informatics, Mammalian Phenotype annotations of single-gene genotypes

any structural anomaly of the cartilaginous structures that support the larynx

Genes whose perturbation gives this phenotype (9):
- Aldh1a2 (aldehyde dehydrogenase family 1, subfamily A2): Aldh1a2<tm1Dll>/Aldh1a2<tm1Ipc> PMID:12563036
- Bmp5 (bone morphogenetic protein 5): Bmp5<se>/Bmp5<se> PMID:24539717
- Chrd (chordin): Chrd<tm1Emdr>/Chrd<tm1Emdr> PMID:12810603
- Dsg3 (desmoglein 3): Dsg3<sqk>/Dsg3<sqk> PMID:25542773
- Foxc1 (forkhead box C1): Foxc1<ch>/Foxc1<ch>
- Gli3 (GLI-Kruppel family member GLI3): Gli3<tm1Urt>/Gli3<tm1Urt> PMID:11978771
- Pax9 (paired box 9): Pax9<tm1Rbal>/Pax9<tm1Rbal> PMID:9732271
- Rspo2 (R-spondin 2): Rspo2<tm1Suda>/Rspo2<tm1Suda> PMID:19233133
- Sox9 (SRY (sex determining region Y)-box 9): Sox9<tm1Crm>/Sox9<+> PMID:11371614

Further genes annotated to more specific terms (20):
- Bmp7 (bone morphogenetic protein 7)
- Bmper (BMP-binding endothelial regulator)
- Dlx5 (distal-less homeobox 5)
- Dlx6 (distal-less homeobox 6)
- Eya1 (EYA transcriptional coactivator and phosphatase 1)
- Fbln1 (fibulin 1)
- Fgfrl1 (fibroblast growth factor receptor-like 1)
- Hoxa3 (homeobox A3)
- Hoxa5 (homeobox A5)
- Pkd1 (polycystin 1, transient receptor potential channel interacting)
- Rai1 (retinoic acid induced 1)
- Rara (retinoic acid receptor, alpha)
- Rarg (retinoic acid receptor, gamma)
- Rxra (retinoid X receptor alpha)
- Sall3 (spalt like transcription factor 3)
- Satb2 (special AT-rich sequence binding protein 2)
- Sox2 (SRY (sex determining region Y)-box 2)
- Tbx1 (T-box 1)
- Tshz1 (teashirt zinc finger family member 1)
- Zic3 (zinc finger protein of the cerebellum 3)

Identifier: MP:0002256
Parent terms: is a abnormal larynx morphology; is a abnormal intervertebral disk morphology
Child terms with annotated genes: abnormal arytenoid cartilage morphology (2); abnormal cricoid cartilage morphology (15); abnormal thyroid cartilage morphology (18); abnormal epiglottis morphology (7)
